Organism: Homo sapiens
Source: ChEA3 tissue library, circulatory
Content: genes co-expressed with the factor in samples of this tissue

Co-expressed genes (300):
FBLN5, GLI1, THPO, TSHZ3, AZIN2, SLC1A5, RASL11B, TMEM190, PODNL1, EPHB3, EMILIN1, SLC6A9, FZD7, SH3PXD2A, TCF21, COL1A1, PRRX2, UNC5B, CDKN2B, JDP2, PGM5P4, SLC38A4, CSDC2, VWA1, AMBP,
CDX1, FIBIN, SIM2, RSPO1, MXRA8, SYTL5, QSOX1, PCOLCE, MFAP4, CALY, GGT7, ARHGEF40, SPON2, CHAC1, MASP1, LTBP4, FZD2, ELANE, TEAD3, OSR2, DENND2B, SEMA3B, CDK15, KIF26B, ITGA11,
MRGPRF, NKAIN4, HBE1, GLI2, B3GNT9, TGFBI, ADAM12, MRC2, FBXL22, MYLKP1, INHBE, ATP6V1B1, COL5A1, OR7E47P, ALDH1L2, TPST1, HBBP1, JAKMIP3, SMIM43, CILP, SLITRK6, NKX6-1, VASN, SST, SMARCD3,
HR, IQSEC3, FBLN1, ADAM33, GSTM5, MMP23A, PXK, PHGDH, FAM168A, CYS1, HAPLN4, CREB3L1, AC104389.2, PITX2, COL16A1, FTLP16, TWIST2, ADAMTS8, RP11-2G1.2, RP11-399D15.1, PI16, MAGED4, RNF112, IL11, MTCYBP16,
SERPINF1, PLPP1, BDKRB2, ASS1P6, SGCZ, PUDPP1, PTK7, F10, NPAS4, CLEC18B, CILP2, SMPDL3A, TRBV7-9, VDR, LMO4, AEBP1, SLC2A10, AVPI1, ARHGEF25, PRKCA, COL5A2, PTGER1, KCTD11, SV2A, ADAMTS2,
KCNG2, PCK2, GCK, COL1A2, RIPOR3, WNT11, DPYSL3, LAYN, TRBV5-8, SERPINH1, DNAJC22, SMIM10L2B, WNT5A, NXPH4, PCDHGB5, C14orf132, C1R, TM6SF2, MFAP3L, DCN, PC, RP11-114M1.3, LGALS3BP, GNG5P1, DACT1,
TRPA1, SOWAHD, MEOX1, COL6A3, MACROH2A2, COL3A1, CH17-13I23.2, SSC5D, C10orf105, RARG, ISL2, LARP6, HS6ST1, ADM2, ASNS, C17orf107, PCDHGA3, ADCY7, SOCS1, C1S, GS1-259H13.13, SCML2P1, FKBP10, MMP23B, DEFB108E,
LCE2C, NUMBL, A4GNT, CYGB, GUCA1A, IRS1, ITM2C, ECM1, RP11-467I20.5, DCLK2, MAPK15, CIMAP1C, GXYLT2, RAP2CP1, KNDC1, RECK, NXPE2, SAMD11, OLFML3, LCE2B, NFIX, GPC6, GLIPR2, TBX3, OR7E7P,
CNOT6LP1, DIPK1A, PRRT1, ACOX2, TSKU, CLTCL1, CHRD, PIANP, RARRES2, C6orf89, GLT8D2, RAB7B, SNAP25, PCDHB6, GARS1, ZCCHC24, KIAA1755, TEAD1, EFEMP2, LOXL1, ADH1A, PODN, USP35, OSMR, MEIS3,
MAGED4B, ITGBL1, LANCL2, DLG5, BIRC7, EPB41L1, PGRMC2, LEFTY1, P3H1, RP11-144C9.1, CARS1, LURAP1L, PDLIM2, CXCL12, KIRREL1, IGFBP4, PGA5, RP11-48O20.5, LRP1, BET1L, XYLT1, PCDHGB1, PSAT1, GSTM4, MC4R,
ASS1, PPIEL, SERPINE2, LINC02881, TMEM198, MRAS, MTHFD2, CCBE1, PLPP3, COL6A2, TBC1D20, CD248, MPZL1, NAALADL1, ATF5, RP5-1024G6.9, C22orf46P, PLXNB2, PRPH2, CTIF, COL6A1, FBN1, ADGRB2, RPL29P19, SEMA3C,
ACOT12, KRT16P4, ALX4, FGFR4, SESN2, SNX30, DENND2A, NKX2-2, VSIR, ZKSCAN7, ORMDL3, BRSK1, INHA, ASNSP1, SLC13A3, CACNG7, VANGL2, DERL1, BACE1, LINC02693, CCDC8, TBX2, RUNX2, STRADB, SLC13A2

Transcription factor: GLIS1 (GLIS family zinc finger 1)
